Organism: Homo sapiens
Source: MSigDB 2026.2.Hs, GO biological process

Members (8):
AKAP13 BMP10 CAV3 EDN1 MIR1-1 MYLK3 PRKD1 PROX1

Set: GOBP_REGULATION_OF_SARCOMERE_ORGANIZATION
regulation of sarcomere organization
Exact source: GO:0060297
